Relations of Homo sapiens OR13C8 in curated interaction databases, through Pathway Commons

OR13C8 interacts with RNF123 (BioGRID) [PMID 29676528].